pseudouridine 5'-phosphatase activity
Macaca mulatta, Gene Ontology annotations

Catalysis of the reaction: pseudouridine 5'-phosphate + H2O = pseudouridine + phosphate.

Identifier: GO:1990738
Parent terms: is a phosphatase activity
Aspect: molecular function
Evidence codes: IBA biological aspect of ancestor; IEA electronic annotation

Genes annotated directly (1):
- PUDP (pseudouridine 5'-phosphatase): enables, IBA; IEA
